long-chain fatty-acyl-CoA metabolic process
Arabidopsis thaliana, Gene Ontology annotations

The chemical reactions and pathways involving long-chain fatty-acyl-CoAs, any derivative of coenzyme A in which the sulfhydryl group is in a thioester linkage with a long-chain fatty-acyl group. A long-chain fatty acid has an aliphatic tail containing 13 to 22 carbons.

Identifier: GO:0035336
Synonyms: long-chain fatty acyl CoA metabolic process; long-chain fatty acyl-CoA metabolism
Parent terms: is a fatty-acyl-CoA metabolic process
Aspect: biological process
Evidence codes: IBA biological aspect of ancestor

Genes annotated directly: involved in, IBA (8):
- FAR5 (fatty acid reductase 5)
- FAR6 (fatty acid reductase 6)
- FAR7 (fatty acid reductase 7)
- CER4 (Jojoba acyl CoA reductase-related male sterility protein)
- FAR4 (fatty acid reductase 4)
- FAR1
- FAR8 (fatty acid reductase 8)
- MS2
